PD234033
Homo sapiens, Probes & Drugs

Targets (6):
- KMT2A (lysine methyltransferase 2A): biochemical pActivity 6.1
- IMPA1 (inositol monophosphatase 1): biochemical pActivity 5.2
- THRB (thyroid hormone receptor beta): biochemical pActivity 6.8
- LMNA (lamin A/C): biochemical pActivity 4.45
- RORC (RAR related orphan receptor C): biochemical pActivity 6.5
- MEN1 (menin 1): biochemical pActivity 6.1
